GO term: leukemia inhibitory factor receptor binding
Species: Gallus gallus
Database: Gene Ontology annotations
Description: Binding to an leukemia inhibitory factor receptor.
Identifier: GO:0005146
Parent terms: is a cytokine receptor binding
Aspect: molecular function
Evidence codes: IBA biological aspect of ancestor; IEA electronic annotation

Genes annotated directly (1):
- LIF (leukemia inhibitory factor): enables, IEA; IBA
